Organism: Gallus gallus
Source: Gene Ontology annotations
Aspect: cellular component
Evidence codes: IBA biological aspect of ancestor; IEA electronic annotation

Genes annotated directly (3):
- XRCC4 (X-ray repair cross complementing 4): part of, IBA; IEA
- LIG4: part of, IBA; IEA
- NHEJ1 (non-homologous end joining factor 1): part of, IBA

GO term: DNA ligase IV complex
A eukaryotically conserved protein complex that contains DNA ligase IV and is involved in DNA repair by non-homologous end joining; in addition to the ligase, the complex also contains XRCC4 or a homolog, e.g. Saccharomyces Lif1p.
Identifier: GO:0032807
Synonyms: DNA ligase IV-XRCC4 complex
Parent terms: is a nonhomologous end joining complex; is a nuclear protein-containing complex
